# PMC10171460-Table 4.xlsx-Disease Vs Health Down DEG-Symbol

Organism: Homo sapiens
Source: Enrichr library Rummagene signatures
Set type: gene sets mined from supplementary tables of open-access papers
Resource: https://rummagene.com/

Labelled down (157):
NFE2, KIR3DL3, KIR2DS1, NPAS1, NUAK2, TRIM21, TNFRSF10A, PAQR6, SDR42E1, ABCG1, CRACDL, OSM, KIR2DL5A, LETM2, KIR3DL1, MSRB2, TRIM24, JAML, ASF1B, KIR2DL2, COL17A1, TNFRSF10B, PSG9, DRC12, KIR3DL2,
PSG6, RGL3, NFAM1, ISL2, LST1, KLHL21, THNSL1, HTR6, KIR2DS2, B3GALT2, CRISP3, MPZL3, LCN2, BTG2, PET100, H2BC18, KIR2DS3, MMP8, RNF19B, RFLNB, CCR4, BPI, HP, EFNA1, ENPP3,
HSPA1A, CXCR1, CDA, IL12RB2, ABCA13, PCOLCE2, HTR3B, KIR2DL1, S1PR4, IKBIP, THBD, H1-6, DHRS9, TNFRSF9, HCAR2, B3GNT3, CAMP, PADI2, KCNT1, PSG1, P2RY13, CEACAM1, MS4A3, AKAP12, PSG3,
H2AC18, KIR2DL4, TNFRSF10C, FAM174A, ARPP21, TRANK1, MS4A2, PHLPP1, OTX1, NDEL1, SYNM, MID1IP1, B4GALNT3, KIR2DP1, DUSP6, CD8B2, MPZL1, DEFA5, TIGD3, TNFRSF10D, ZDHHC18, PSG8, FBLN2, CSGALNACT1, ZFP36,
LPL, CD300LD, LAMTOR4, OLR1, PSG4, CHRNA10, OLFM2, P2RY10, IER3, LTF, CPA3, LRRN3, TEX101, CEACAM5, KIR3DS1, FCER1A, AMD1, HPR, CACHD1, HCAR3, CEACAM7, ITGB8, KIR2DL5B, NT5C2, ANKUB1,
COP1, POLB, PSG7, SPTSSB, ATP2A1, MAP1LC3A, KIR2DL3, PAQR8, KIR2DS4, CD8A, KIR2DS5, GPR146, OLFM4, NOG, KLHDC8B, CEACAM21, PELO, CCN3, FRAT2, CEACAM6, KIR3DP1, ARRDC3, CD8B, TACSTD2, AFAP1L1,
RGS2, TMEM140, H2AC19, PDCD1, ELANE, RIPOR3, SDK1

Study: PMC10171460
